Cell type: Stromal cells, Muscle
Species: Homo sapiens
Database: ScType database
Tissue: Muscle

Expressed markers (15):
ACKR4, CTD-2555C10.3, DIO3, ITPRID1, LINC00645, LMO7DN, RP1-300G12.2, RP11-217C7.1, RP11-332E3.2, RP11-342A23.1, RP11-38H17.1, RP11-473E2.4, RTL3, WNT10B, WSCD2
